Gene class: Elevated expression in Adipocytes (cell type group)
Species: Homo sapiens
Database: Human Protein Atlas

Genes (272):
- ABHD12B: (cell type enhanced, 63.9 nCPM)
- SMIM18: (cell type enhanced, 23.7 nCPM)
- KLB: (cell type enhanced, 193.2 nCPM)
- TBX15: (cell type enhanced, 118.4 nCPM)
- PRR5 (proline rich 5): (cell type enhanced, 57.8 nCPM)
- TMEM132C (transmembrane protein 132C): (group enriched, 997.2 nCPM)
- ENSG00000131152: (cell type enhanced, 19.3 nCPM)
- FFAR4: (cell type enhanced, 167.0 nCPM)
- SYNE3: (cell type enhanced, 290.9 nCPM)
- DIO3: (group enriched, 46.7 nCPM)
- TBL1Y: (cell type enhanced, 69.0 nCPM)
- PRSS23: (cell type enhanced, 999.5 nCPM)
- AKR1C8: (group enriched, 36.6 nCPM)
- SMAD6: (cell type enhanced, 126.6 nCPM)
- SYT2: (cell type enhanced, 73.7 nCPM)
- CLSTN2: (cell type enhanced, 1124.0 nCPM)
- LGALS12: (group enriched, 152.6 nCPM)
- NRP1: (cell type enhanced, 546.5 nCPM)
- KCNIP2: (group enriched, 230.9 nCPM)
- PLXNA4: (cell type enhanced, 779.5 nCPM)
- GHR: (group enriched, 3141.2 nCPM)
- TLN2: (cell type enhanced, 1149.9 nCPM)
- BCL6-AS1: (group enriched, 247.7 nCPM)
- PPARG: (cell type enhanced, 2246.8 nCPM)
- TMEM164: (cell type enhanced, 461.3 nCPM)
- MYH4: (cell type enhanced, 8.6 nCPM)
- PRRT4 (proline rich transmembrane protein 4): (group enriched, 20.5 nCPM)
- GSC: (cell type enhanced, 4.2 nCPM)
- PALM2AKAP2: (cell type enhanced, 916.8 nCPM)
- HACD2: (cell type enhanced, 328.3 nCPM)
- MKRN2OS: (cell type enhanced, 156.3 nCPM)
- TRHDE: (cell type enhanced, 1351.3 nCPM)
- FLG2: (cell type enhanced, 3.2 nCPM)
- C1QTNF7: (cell type enhanced, 268.7 nCPM)
- ACSS2: (cell type enhanced, 425.7 nCPM)
- ECM2: (cell type enhanced, 217.9 nCPM)
- MLXIPL: (cell type enhanced, 500.8 nCPM)
- AQP7B (aquaporin 7B): (cell type enriched, 205.1 nCPM)
- ABCD2: (group enriched, 376.3 nCPM)
- WDR93 (WD repeat domain 93): (group enriched, 101.2 nCPM)
- AMOTL2: (cell type enhanced, 54.0 nCPM)
- EEPD1: (cell type enhanced, 643.7 nCPM)
- TPRG1: (group enriched, 751.8 nCPM)
- PRSS51: (cell type enhanced, 16.1 nCPM)
- ENSG00000258529: (cell type enhanced, 4.2 nCPM)
- ENSG00000280778: (cell type enhanced, 2.7 nCPM)
- ARHGEF39: (group enriched, 73.3 nCPM)
- ZNF117: (cell type enhanced, 315.0 nCPM)
- AQP7: (cell type enhanced, 764.6 nCPM)
- TWIST1: (cell type enhanced, 77.7 nCPM)
- ADAMTS5: (cell type enhanced, 115.2 nCPM)
- PLIN4: (cell type enriched, 518.0 nCPM)
- COPG2: (cell type enhanced, 859.5 nCPM)
- TRARG1: (cell type enriched, 87.4 nCPM)
- PLIN1: (cell type enriched, 879.6 nCPM)
- PSMA1: (cell type enhanced, 256.9 nCPM)
- LRRN4: (cell type enhanced, 15.8 nCPM)
- LRP1: (cell type enhanced, 513.4 nCPM)
- PRICKLE2: (cell type enhanced, 639.9 nCPM)
- OR13G1: (group enriched, 2.8 nCPM)
- GLYAT (glycine-N-acyltransferase): (cell type enhanced, 218.7 nCPM)
- PHLDB1: (cell type enhanced, 414.0 nCPM)
- S100G: (cell type enhanced, 2.1 nCPM)
- CSPG4: (cell type enhanced, 52.3 nCPM)
- ASPH: (cell type enhanced, 1583.1 nCPM)
- MOCS1: (cell type enhanced, 91.9 nCPM)
- GPAM: (cell type enriched, 1999.4 nCPM)
- PDZRN3: (cell type enhanced, 1163.3 nCPM)
- SFRP4 (secreted frizzled related protein 4): (cell type enhanced, 143.8 nCPM)
- NBN: (group enriched, 372.7 nCPM)
- PKD1L2: (cell type enhanced, 125.8 nCPM)
- ARHGAP20 (Rho GTPase activating protein 20): (cell type enhanced, 279.2 nCPM)
- FGF8: (cell type enhanced, 2.8 nCPM)
- PCOLCE2: (cell type enhanced, 432.3 nCPM)
- CLMP: (cell type enhanced, 524.2 nCPM)
- CPHXL2: (cell type enhanced, 18.8 nCPM)
- LRRN3: (cell type enhanced, 116.2 nCPM)
- PNPLA2: (cell type enhanced, 370.0 nCPM)
- GYG2: (group enriched, 580.6 nCPM)
- DGAT2L6: (cell type enhanced, 7.8 nCPM)
- SVEP1: (cell type enhanced, 723.3 nCPM)
- ENSG00000239395: (cell type enhanced, 4.7 nCPM)
- MYO1H: (cell type enhanced, 34.0 nCPM)
- NUDT6: (cell type enhanced, 57.5 nCPM)
- ARHGEF6: (cell type enhanced, 205.5 nCPM)
- DRD5: (cell type enhanced, 1.7 nCPM)
- ACOT6: (cell type enhanced, 21.5 nCPM)
- ACVR1C (activin A receptor type 1C): (cell type enhanced, 361.7 nCPM)
- AGMO (alkylglycerol monooxygenase): (cell type enhanced, 211.9 nCPM)
- OR10A2: (cell type enhanced, 1.8 nCPM)
- CCDC39: (group enriched, 113.6 nCPM)
- KCNU1: (group enriched, 106.5 nCPM)
- PECR: (cell type enhanced, 370.7 nCPM)
- UCP1: (cell type enhanced, 4.2 nCPM)
- LAMA4: (cell type enhanced, 2273.6 nCPM)
- ENSG00000258728: (cell type enhanced, 2.6 nCPM)
- RAG2: (cell type enhanced, 9.0 nCPM)
- EBF1: (cell type enhanced, 5390.7 nCPM)
- SHISA6: (cell type enhanced, 377.9 nCPM)
- WDPCP: (group enriched, 2892.7 nCPM)
- ANGPT1: (cell type enhanced, 461.8 nCPM)
- TNMD: (cell type enhanced, 10.4 nCPM)
- MRAS: (cell type enhanced, 149.0 nCPM)
- MACROH2A2: (cell type enhanced, 270.1 nCPM)
- LVRN: (cell type enhanced, 351.7 nCPM)
- ACTBL2: (cell type enhanced, 1.6 nCPM)
- FZD4: (cell type enhanced, 189.5 nCPM)
- UPP2: (cell type enhanced, 210.3 nCPM)
- GPD1: (cell type enhanced, 318.4 nCPM)
- ENSG00000173867: (cell type enhanced, 29.1 nCPM)
- FREM3 (FRAS1 related extracellular matrix 3): (cell type enhanced, 22.7 nCPM)
- ACSS3 (acyl-CoA synthetase short chain family member 3): (cell type enhanced, 467.9 nCPM)
- PFKFB1: (group enriched, 337.5 nCPM)
- RBM7: (cell type enhanced, 19.6 nCPM)
- ITSN1: (cell type enhanced, 928.3 nCPM)
- SOX5 (SRY-box transcription factor 5): (cell type enhanced, 4038.1 nCPM)
- HEPACAM: (cell type enhanced, 63.7 nCPM)
- ENSG00000267360: (cell type enhanced, 27.4 nCPM)
- NWD2: (group enriched, 179.8 nCPM)
- TRPA1: (cell type enhanced, 49.1 nCPM)
- FABP4: (group enriched, 1143.4 nCPM)
- ZC3HAV1L: (cell type enhanced, 16.9 nCPM)
- LDLRAD2: (cell type enhanced, 34.8 nCPM)
- REPIN1: (group enriched, 5.1 nCPM)
- ACKR4: (cell type enhanced, 59.1 nCPM)
- C8orf44-SGK3: (cell type enhanced, 31.0 nCPM)
- MROH2B: (group enriched, 29.9 nCPM)
- IHO1: (cell type enhanced, 136.1 nCPM)
- SLC16A7: (cell type enhanced, 749.1 nCPM)
- PARP10: (cell type enhanced, 170.6 nCPM)
- IRX6: (cell type enhanced, 16.0 nCPM)
- CD36: (cell type enhanced, 2202.8 nCPM)
- RFESD: (cell type enhanced, 81.4 nCPM)
- ENSG00000249209: (group enriched, 1994.6 nCPM)
- OR2A1: (cell type enriched, 4.4 nCPM)
- SIK2: (cell type enhanced, 1896.4 nCPM)
- PDE8B: (cell type enhanced, 54.8 nCPM)
- FAM47E-STBD1: (cell type enhanced, 42.0 nCPM)
- PNPLA3: (cell type enhanced, 115.5 nCPM)
- TBX18: (cell type enhanced, 51.3 nCPM)
- DOCK11: (cell type enhanced, 500.4 nCPM)
- TTPA (alpha tocopherol transfer protein): (cell type enhanced, 59.5 nCPM)
- SLC15A5: (cell type enhanced, 57.9 nCPM)
- ENSG00000269095: (cell type enhanced, 1.0 nCPM)
- SLC19A3: (group enriched, 671.8 nCPM)
- RSPO3: (cell type enhanced, 100.2 nCPM)
- DLC1: (cell type enhanced, 1635.4 nCPM)
- NPY5R: (cell type enhanced, 16.1 nCPM)
- EBF3: (cell type enhanced, 115.5 nCPM)
- KIF7: (cell type enhanced, 37.4 nCPM)
- MOGAT1: (group enriched, 145.8 nCPM)
- HTR2B: (cell type enhanced, 33.3 nCPM)
- COL4A2 (collagen type IV alpha 2 chain): (cell type enhanced, 1512.1 nCPM)
- CAV2 (caveolin 2): (cell type enhanced, 1030.7 nCPM)
- HCRTR1: (cell type enhanced, 9.8 nCPM)
- ME1: (cell type enhanced, 398.3 nCPM)
- PPP2R1B: (group enriched, 702.9 nCPM)
- RHOXF1: (cell type enhanced, 58.7 nCPM)
- GCOM1: (cell type enhanced, 16.4 nCPM)
- FIGN (fidgetin, microtubule severing factor): (cell type enhanced, 492.1 nCPM)
- PRKAR2B: (cell type enhanced, 708.3 nCPM)
- ENSG00000285655: (group enriched, 8.2 nCPM)
- GDAP1L1: (cell type enhanced, 41.4 nCPM)
- TMEM135: (cell type enhanced, 782.8 nCPM)
- BMP5: (cell type enhanced, 54.1 nCPM)
- AIFM2: (cell type enhanced, 191.6 nCPM)
- NPY1R: (cell type enhanced, 176.0 nCPM)
- LPL: (group enriched, 887.8 nCPM)
- PEX19: (cell type enhanced, 14.1 nCPM)
- ADAMTS12: (cell type enhanced, 288.8 nCPM)
- NIPSNAP3B: (cell type enhanced, 70.7 nCPM)
- SEMA3A: (cell type enhanced, 512.7 nCPM)
- COL10A1: (cell type enhanced, 111.4 nCPM)
- AOC3: (group enriched, 92.6 nCPM)
- COL4A1: (cell type enhanced, 939.8 nCPM)
- ADIPOQ: (cell type enriched, 482.7 nCPM)
- EHBP1: (cell type enhanced, 1746.1 nCPM)
- ZNF580: (cell type enhanced, 8.8 nCPM)
- DBX2: (group enriched, 8.6 nCPM)
- SGCG: (cell type enhanced, 179.4 nCPM)
- ENSG00000251184: (cell type enhanced, 7.0 nCPM)
- LHCGR: (cell type enriched, 3.4 nCPM)
- RETSAT: (cell type enhanced, 218.4 nCPM)
- SLC7A6OS: (group enriched, 320.2 nCPM)
- FOXN4: (cell type enhanced, 28.1 nCPM)
- MEST: (cell type enhanced, 277.8 nCPM)
- SLC7A6: (cell type enhanced, 306.6 nCPM)
- LRRC10: (group enriched, 1.7 nCPM)
- SPAAR: (cell type enhanced, 45.3 nCPM)
- SULT1C3: (cell type enhanced, 13.0 nCPM)
- ACACB: (cell type enhanced, 3715.9 nCPM)
- DEFB125: (group enriched, 4.2 nCPM)
- SLC7A10: (group enriched, 47.1 nCPM)
- ENSG00000268790: (cell type enhanced, 3.3 nCPM)
- PC: (cell type enhanced, 252.6 nCPM)
- GABRE: (cell type enhanced, 398.4 nCPM)
- DLAT: (cell type enhanced, 172.1 nCPM)
- LOC122539214: (cell type enhanced, 3.3 nCPM)
- MDFIC: (cell type enhanced, 614.0 nCPM)
- PTPRS: (cell type enhanced, 476.7 nCPM)
- THRSP: (group enriched, 43.4 nCPM)
- SLC35G2: (cell type enhanced, 99.3 nCPM)
- GLIPR1L1: (cell type enhanced, 113.1 nCPM)
- SPIN2A: (cell type enhanced, 6.3 nCPM)
- ADCY5: (cell type enhanced, 247.0 nCPM)
- HK2: (cell type enhanced, 305.2 nCPM)
- ABHD14B: (cell type enhanced, 21.6 nCPM)
- ATP1A2: (cell type enhanced, 329.9 nCPM)
- ABCC11: (cell type enhanced, 103.5 nCPM)
- CALCRL: (cell type enhanced, 379.9 nCPM)
- OR1C1: (cell type enhanced, 1.4 nCPM)
- CNTFR: (cell type enhanced, 59.8 nCPM)
- ZNF740: (cell type enriched, 330.0 nCPM)
- UTS2B: (group enriched, 25.7 nCPM)
- ELMOD3: (cell type enriched, 580.2 nCPM)
- SLIT3: (cell type enhanced, 586.7 nCPM)
- C3orf49: (cell type enhanced, 23.5 nCPM)
- PCDH18: (cell type enhanced, 59.4 nCPM)
- TNS1: (cell type enhanced, 1235.5 nCPM)
- NUTM2A: (cell type enhanced, 2.0 nCPM)
- CHRDL1: (cell type enhanced, 89.7 nCPM)
- SLC26A1: (cell type enhanced, 11.2 nCPM)
- CSAD: (cell type enhanced, 239.9 nCPM)
- ENSG00000267318: (group enriched, 115.7 nCPM)
- USHBP1: (cell type enhanced, 48.7 nCPM)
- PDCD1LG2: (cell type enhanced, 46.3 nCPM)
- TNS2: (cell type enhanced, 152.1 nCPM)
- MRAP: (cell type enhanced, 29.3 nCPM)
- ADAMTS15: (cell type enhanced, 56.6 nCPM)
- VKORC1L1: (cell type enhanced, 589.8 nCPM)
- TRGV1: (cell type enriched, 1.7 nCPM)
- KANK4: (cell type enhanced, 109.1 nCPM)
- FABP9: (cell type enhanced, 1.8 nCPM)
- ITIH5 (inter-alpha-trypsin inhibitor heavy chain 5): (cell type enhanced, 524.1 nCPM)
- PALMD: (cell type enhanced, 662.7 nCPM)
- ADCY6: (cell type enhanced, 134.9 nCPM)
- TEX54: (group enriched, 15.3 nCPM)
- GBE1: (cell type enhanced, 1160.0 nCPM)
- LIPE: (group enriched, 452.0 nCPM)
- PDE3B (phosphodiesterase 3B): (cell type enhanced, 2847.0 nCPM)
- CIDEC: (group enriched, 196.9 nCPM)
- ACO1: (cell type enhanced, 270.8 nCPM)
- ANO6: (cell type enhanced, 912.9 nCPM)
- SHOC1: (cell type enhanced, 376.5 nCPM)
- PXDN: (cell type enhanced, 292.4 nCPM)
- APCDD1: (cell type enhanced, 178.3 nCPM)
- MYH13: (cell type enhanced, 25.9 nCPM)
- DGAT2 (diacylglycerol O-acyltransferase 2): (group enriched, 313.4 nCPM)
- CCDC3: (cell type enhanced, 282.3 nCPM)
- PTGES3L-AARSD1: (group enriched, 6.9 nCPM)
- SPON1: (cell type enhanced, 291.1 nCPM)
- ADAM21: (group enriched, 56.4 nCPM)
- SRPX2: (cell type enhanced, 273.3 nCPM)
- DNAJC14: (group enriched, 44.9 nCPM)
- SORBS1 (sorbin and SH3 domain containing 1): (cell type enhanced, 1968.4 nCPM)
- PTGER3: (cell type enhanced, 734.4 nCPM)
- GRK3: (cell type enhanced, 987.4 nCPM)
- EXOC1L: (cell type enhanced, 2.1 nCPM)
- LMO3: (cell type enhanced, 388.0 nCPM)
- CC2D2B: (cell type enhanced, 127.9 nCPM)
- OGA: (cell type enhanced, 852.6 nCPM)
- LBHD1: (cell type enhanced, 37.3 nCPM)
- ANO3: (cell type enhanced, 199.1 nCPM)
- COL5A2 (collagen type V alpha 2 chain): (cell type enhanced, 355.9 nCPM)
- NDUFC2-KCTD14: (cell type enriched, 179.5 nCPM)
- PLIN5: (cell type enhanced, 150.3 nCPM)
- TMEM200B: (cell type enhanced, 12.9 nCPM)
- WNT8B: (cell type enhanced, 4.4 nCPM)
- FOXH1 (forkhead box H1): (cell type enhanced, 6.9 nCPM)
- LRRIQ3: (group enriched, 129.2 nCPM)
- FOXO1: (cell type enhanced, 983.4 nCPM)
- ADRA1A: (cell type enhanced, 234.0 nCPM)
